Gene set: NCIH2004RT
Species: Homo sapiens
Database: Harmonizome dataset DepMap CRISPR Gene Dependency
Description: Rhabdoid Cancer cell line (Cancer Dependency Map)
Link: https://depmap.org/portal/cell_line/ACH-000533
Set type: cell line
Association: gene-cell line associations by sensitivity of cell line to gene knockdown
Measurement: relative cell proliferation

Genes (1281):
CBR1, SUCNR1, LRRC2, PHF19, RAB33B, BAG2, ARMC8, TMEM163, JAML, P2RY1, P2RX6, TBC1D12, FBXL8, AGT, HS3ST3B1, IFITM1, ZNF292, PRR15, CASP4, CDK5R1, CFAP90, SLC15A4, ZNF276, ATP6V1B1, IRF2BPL,
PLA1A, PCDHA7, APMAP, TMEM126A, GOT1, ASCL4, SLC9D1, BID, STON2, MAGED1, DCAF5, RABL6, NFAT5, GPR75, SLC71A2, SMURF1, NFX1, MEFV, CDS1, LRSAM1, SCNN1A, TASP1, CHST13, TSPAN4, FEZ2,
CBX4, SMAD6, PRDM6, LSP1, RBPJ, GRM2, PHF6, BARX2, EPM2A, PAX6, SPINK7, TSLIG3A, MISP, CTSD, CIMAP1A, SPATA31G1, NAP1L2, PCLAF, SLC52A3, ZNF749, FGF18, DYNLT1, DCLK1, MANSC1, SYCE1L,
SLC27A1, SIM2, AWAT2, TGFBR2, KHK, P2RX5, INPP5A, RREB1, WNT3A, TOLLIP, ATAD2B, EIF4EBP3, HBQ1, MICALL1, TKTL2, UGT1A7, REX1BD, WWP1, KRABD2, CISD3, ZNF280A, SLC25A14, RFXAP, PDIA4, RAB28,
TKFC, L3MBTL3, APTX, GSTM5, EPS8L1, SLC9A8, FAM53C, KLF14, CAPS, BCL9L, THYN1, RAX, NFIB, ANKRD66, GK5, MS4A5, ZXDA, CCN1, IZUMO4, NBEA, SCG2, SLC49A3, OVCA2, NMB, CAMSAP2,
PLIN4, ZC3H7A, DHX32, PCDHA11, SH3RF1, FANCG, RNF125, FAM167B, SLC25A34, FEZ1, SAMD10, CTRC, KLHL18, HMGN3, KNDC1, TASOR, UBFD1, ANGPTL6, SLC51A, EGR4, LDLRAD3, TRAF3, TRAT1, ACOX3, CD93,
ZNF384, STK11IP, LBR, B3GALNT2, SV2C, B3GAT1, TAS2R40, IGSF22, KLC1, FLT3LG, FAF1, CCDC85C, TPCN2, PAX2, MROH6, UCHL3, PAGE2, TDRD1, RNF215, DGLUCY, EPSTI1, IGFBP1, DNAAF9, PDGFRA, YPEL4,
SOX18, IL31RA, TRIM14, IFRD2, TMEM132D, CNDP1, OLFM2, PLEKHG2, LCE2D, DUSP1, PHIP, PIGQ, RPS27L, NUDT8, IER5L, TMEM54, ARMH3, HSD11B1L, RBBP8NL, KCTD2, SLC66A1, CCDC34, TNFRSF13C, FITM1, CFD,
R3HDM1, GSPT2, C1orf116, RAPSN, CELF6, NFKBID, PKDREJ, COLGALT1, SLC12A2, MSRB1, TCN2, ZBTB48, RRAS, HIPK1, DCBLD2, PRICKLE2, COPS9, SLC2A8, CDK2AP1, TP53AIP1, SPSB3, C8orf82, KIF7, TXN2, SLC26A2,
KLF8, ZMYM3, KCNJ2, CTSL, PKHD1L1, ENOSF1, RAB11FIP5, PDZD8, ESPNL, PER2, ZMYM2, SLC7A11, BLOC1S3, PDGFB, DALRD3, POU4F2, ADAMTS18, KRTAP13-2, TF, FKRP, UCN, TMEM88, KHDRBS1, NR2C2, HMGB2,
ANKRD53, CCDC124, PIEZO1, CLDN7, SLC16A11, HNRNPDL, ERI3, ANHX, CYP46A1, ZNF148, MMP17, POU4F1, UGDH, HIP1, PHF1, HMCES, CDHR1, ASPDH, OTUD3, SCRT1, PLEKHO2, IPO4, TMEM185B, AP1M1, TGFBR1,
MYO9A, TCEA1, RNF44, R3HCC1, MT1H, RAPGEF6, SURF1, PSME2, FANCE, ZNF576, GJC1, IL17RC, FCHSD1, XXYLT1, NT5C, FRAT2, NABP2, C3AR1, PAPSS1, PPM1E, PCDHB12, INSR, CNTNAP3B, ANXA8, ABCC2,
SOWAHB, DENND2D, SGPL1, GCH1, DZIP1L, STOX2, TEP1, NELL2, CNTF, ANGPTL7, CEP112, GID4, CCNF, HYAL2, WDR44, CREB3L2, RGS8, IL17D, PDGFRB, UBE2A, RFLNA, PRDX1, SLC25A36, SLC22A23, CADM1,
GPR135, OTUD6B, SMIM1, CHIC1, PLIN3, RAD51AP2, KDM7A, C9orf85, APEH, NDUFAF5, H1-4, DBP, ZBTB38, PARP1, SCN1B, CDSN, BHMT2, SDK1, TREML1, H1-0, KLF10, CUEDC2, PLCD1, UGT2A3, DESI1,
MAP4K1, SUCO, POFUT2, VWA2, SHC2, FAM117B, KIRREL3, SDCCAG8, NSUN5, CKAP4, TAF11, TWF2, ACAP1, SFT2D1, ANKRD54, MTX1, RETREG3, STK17A, STRBP, STAC3, CCDC9, WDR76, MYO18B, C6orf136, STAMBPL1,
HROB, DAAM2, GRID2, ATN1, SLC35F2, HTN1, CELF1, RAP2A, KLHL17, RFX4, NAB2, GDF11, CNTNAP3, CCNE1, KCTD16, ATRX, SCYL2, NSUN2, LETM2, OTUD4, TPGS1, ZFAND3, AKR7A2, LRRC8E, UPF3A,
MDC1, KLHL21, UBXN1, VPS26B, BICD2, SSBP4, RNF11, LYPD5, EGFL6, MAP3K12, CSNK1A1L, GNG13, SLC32A1, PRRX1, AMACR, PGLS, TRIM4, NTSR2, RIOK3, STT3B, MGAT4B, INTU, KRTAP4-4, MCRIP2, NDUFAF6,
FOXD3, C21orf58, OSM, ZEB1, GFPT2, CERS4, DYNC2I1, ZBTB9, RNF186, SSTR4, RNF138, CAPS2, FAM20B, AWAT1, GCC2, ZNF212, PNPLA5, FHIP2B, FHDC1, MARCHF4, TCAF1, FBRSL1, MTSS2, CLK4, EIF2AK3,
PAGR1, IRF2BP1, RNH1, SELPLG, TSLIG2, KIAA1328, YBEY, LYPD6B, CARMIL1, SRM, C2CD2, TP53I3, PLEKHA8, TMED8, ADCY10, PNPLA2, WWP2, PEX14, DLK2, ABTB3, LRRC73, C1QTNF2, ARMC6, DIP2B, LILRB2,
ZFYVE1, CEP89, SIDT1, BEND4, FANCA, EMILIN2, TTC22, SCNN1D, USP30, GPRC5D, MYO6, C2CD4A, RASIP1, VMAC, USP38, RING1, CLIP3, SNX14, SYT2, NHLRC4, PTPRU, CFAP184, MPLKIP, C2CD4B, YIPF2,
PHC3, FANCL, SFRP2, FCSK, NKX2-4, POR, CCNP, PHLDA2, ACTBL2, TMED9, BACH1, DESI2, TXNDC15, ARC, POU2F1, DCUN1D4, LRRC4B, DOCK7, MACROH2A1, KLHDC3, DMRTA2, WASHC2C, SLC9A9, CYP21A2, TNFSF13B,
PDCD2L, TGIF1, PGLYRP4, REST, AP4S1, TEX36, ARHGEF16, SCTR, LIPF, TBCK, PLEKHA5, TLN2, LMTK1, FAM86B2, KLHL30, PEF1, HNRNPR, HGFAC, MTHFD2L, OR8H1, SPATA18, OR2B6, SRD5A3, ESR1, PODXL2,
XRCC4, ZNF346, SPOCK1, CCDC184, BHLHA15, UBE2O, LPCAT4, TAGLN, PCDHGA1, ZNF706, RMND1, CNTLN, RFPL3, RTL8B, RNF34, TCF25, PPP2R5B, RNF103, CCKAR, FOXN2, VPS37C, MGRN1, WDR83OS, FANCF, SLC12A5,
CD160, UBALD1, DNAI2, SCO2, NDUFS4, SYCE2, SH3GLB2, PITPNM3, ECM2, TMEM87B, PLXNA3, FAM53B, HSD11B2, TPGS2, CCNI, EXOC3L4, SPATA2L, POFUT4, ITGA9, TNRC18, CALCA, CASP6, GDF7, EME1, CD164,
MAP4K4, KCNS2, PLIN2, NCALD, MAPK3, PIN1, COMMD5, GPR6, PLIN5, TMED4, APEX2, REXO2, LURAP1L, ZNF232, HOXA1, MRTFA, PIF1, KCTD12, CACNA1E, AHSG, FBXL6, NEU1, COQ10A, DAZL, RMDN1,
TRIM8, GPRIN2, SEL1L3, ARSA, PDSS2, EME2, ZBED3, HEXD, GBGT1, JAK3, TMEM161A, FHOD3, WDR6, CEP85L, RPUSD3, PGM1, TAF15, PDE6A, FGFR1, GARIN5A, SCO1, PRR12, CD40, USF1, SLC25A19,
BECN1, FLOT2, NXPE3, GSTP1, DKK3, TMBIM1, ZNF169, RALGAPA2, HIPK3, MYG1, UBE2Q1, LIG3, IL13, CLEC4G, TEX13B, PDE6D, GRAMD2A, UHMK1, KRTAP10-8, DMRTB1, FAM76B, SLC30A9, SLC2A14, LRG1, MTIF3,
P2RY11, GAA, SPNS1, MEGF8, SLC31A1, DCPS, HNRNPA0, BLOC1S5, SETX, FDXACB1, CNOT10, SERTAD1, ENTREP3, CBLN4, KCNIP3, FAAP100, TMEM234, MPZL2, LARP6, GNAI2, CARD19, MRM3, PPM1G, DENND5B, DNPH1,
SAMD4A, CMTM4, EPC2, CHCHD5, SLX4, S100A6, MYO1C, PLEKHN1, SLC27A5, TSPYL1, PATL1, TSNARE1, CERCAM, RNF151, FLG, FSTL5, NUDT16L1, TEDDM1, MIB1, CDKN2AIP, DAXX, POC1B, EXT1, TNNI2, ARRDC1,
FST, SPTY2D1, UBE2K, BIRC2, BRIP1, CCDC88A, B4GALT7, GCHFR, ALDH9A1, PNPLA3, C2orf69, ARHGAP23, MXRA7, FUNDC1, C4orf46, EREG, KIT, PYM1, TERB2, OR1I1, CHRAC1, CD27, MBLAC2, ZNRF3, SLC16A13,
ERMAP, CCSER1, PCDHB2, NDUFAF7, ASGR1, RC3H1, DRC2, ONECUT2, CREB3, STK3, KIAA2013, SOS1, F5, MPND, AMHR2, EFNB3, ID4, ABR, ZBTB5, VEGFA, OGA, PAXIP1, NDUFS3, ZNF185, TIMMDC1,
HERPUD2, SLC43A2, CATSPERD, SCARA3, FMN2, MX2, KCNT2, GRSF1, FAM163A, BRK1, THAP12, FUS, NKX2-8, SRPK3, LIN7C, PPP3CA, FOXS1, SREK1IP1, PASK, PFKFB3, M6PR, GRK6, SMARCD1, ANKRD13D, ZNF708,
PEBP1, LRRC45, ATP6V0E2, MANBA, JTB, CNTNAP1, CCDC170, CDK3, BCORL1, FMO1, HCFC1R1, CHRNG, ANKHD1, IL9R, ALOX5, MAP3K1, GATA3, MYLK3, MFSD6L, PRAM1, KCNF1, IP6K1, ZNF511, RNF141, CDH15,
KLF2, VGF, ARL6IP6, DUSP28, MUC5B, TRIM61, CBR4, THEM5, IBA57, GGN, COXFA4L3, PLPPR3, XYLT2, MRPS18C, DAPK3, CACHD1, DIP2A, TSKS, SLC2A12, POLQ, MLKL, PGAM5, SRRD, TIAM2, TM2D3,
FCHSD2, PIGB, DNAI3, CNNM1, SPEF1, TPM3, KLRC4, RILP, GSTO1, FGF2, THAP8, ZBTB18, LZTS2, PTGS2, CTBP1, MYH14, HECTD1, AUH, COX18, FOXJ1, TATDN3, AKIP1, KCNAB1, UBE4B, CHRND,
FLRT1, HECTD3, CENPX, LBH, BTN2A2, ZNF337, FBXL19, AGO3, ADGRE2, PPM1D, EHBP1L1, USF2, C11orf58, DSCC1, PTPRS, TOR3A, TMEM178A, SLC6A8, CYB561, UQCC3, CAPG, TET3, DNAH10, SPANXN3, SYT12,
PLEKHD1, BOD1, NGLY1, FUT5, FSD2, FES, WRN, NR3C2, RNF26, NDUFC1, CXCL13, SLC38A9, ATG13, BRAP, CYP2A13, ERICH5, PBXIP1, RHBDL1, MYEF2, GATC, NFKBIB, CRX, CNNM4, SH3BP2, SALL4,
PLBD2, NDUFB2, CUEDC1, SERPINA1, ATP1B3, CCDC71L, KEAP1, YIF1A, ATXN2L, GPRIN3, DCUN1D2, HAL, EDA, SEPHS1, PHF23, SPG11, ACTRT3, ZNF92, SRSF12, PIKFYVE, CBX2, ZNF615, HCRT, TSGA13, OSBPL8,
LOXL1, SDC1, MROH1, KLHL9, RCOR1, DNAJC16, PNPO, CEP97, LRFN3, GARIN4, COCH, PIGH, INA, MPV17L2, RNASEH2C, DAGLA, UNKL, TNFRSF25, LAIR2, HPS1, TRAF7, KLK4, LIMK1, RGS4, AUNIP,
ZNF79, SEC62, ARHGEF19, RNASEH1, TUFT1, PRKX, CRYAA, DOK2, ARL14, BLTP2, GPBP1L1, NPDC1, ITGA10, PHF13, PARD6A, SMIM29, ENDOG, GALNT7, VWA8, CENPP, BSX, EPHX3, TMEM167B, BEND6, MIPEP,
CENPF, CREG1, PAIP2B, FAH, ANKRD16, NFKBIE, S100A1, PYURF, IFT46, ZNF7, RHOT2, EVC2, AKAP13, ADAM10, NKX1-2, PIGX, ZFR, ZBED4, TMEM80, MRPS30, NTN1, MAST4, PABIR1, MAPK1, ILRUN,
CTNNBIP1, TKTL1, GSTZ1, ALS2CL, LGALS9C, TCTN3, CAPN11, LHX6, PSME1, PDS5A, HSDL1, FAM194C, NDUFA3, LRATD1, PRXL2A, PIH1D1, CDK20, PYGO2, RHOBTB2, FBXL17, SRRM2, MRPL1, TUSC3, ERCC1, ANKRD17,
NMRK2, TFCP2L1, IPMK, DENND11, NDUFV1, HADHA, ARPIN, HIGD2A, DTX2, LEPR, PTPRB, POLE3, KIF13A, TLX3, MPHOSPH8, COX15, TRIR, LRRC24, HOXD1, MRM2, LRRC56, CFAP73, FAM193B, POLG, IQGAP3,
TMEM51, HDAC10, OR2AE1, OPRD1, BRICD5, TM9SF2, MYD88, TNNC1, VMA21, NKAPL, TBX4, CABLES2, GARIN6, WASHC5, IRS2, COA8, CEBPE, HTRA4, SLC35B2, GUSB, PTGES2, HES6, CIROZ, TTC39C, OR2T2,
PFKFB4, NDUFA1, ACAD8, BOLA3, EN1, EFEMP2, LDB1, NEGR1, RHOG, FMR1NB, PPTC7, PHC1, TSPAN31, SLC38A2, C6, AMDHD2, DKK1, XKR4, STUB1, TNFRSF9, APP, MRPL48, RNF169, INKA1, GALE,
MRAS, DLK1, SPINT1, UBAP2L, SMURF2, CKAP2L, EMX1, TUBB2B, SOX7, XPNPEP3, MUC20, AGRN, MORN4, VTI1B, CAPN15, PMVK, PPP2R2A, TRAM1L1, RPIA, TRAF2, ZSWIM7, CHTF18, HCN2, ZIC3, H2AC8,
IGFBP5, THOP1, CHRDL2, H1-2, PCDHGB6, IGF2, MICOS13, ACOXL, FKBP1A, H2AC11, TRIM16, CERT1, C1RL, ZFP36L1, COX6B2, ERC1, LACTB2, ZDHHC24, TMEM276, ASB6, PTOV1, MARCHF8, ANXA6, PTRH1, PCSK2,
RTN4RL1, WDFY4, KIFBP, COL6A2, NAA16, TRPM4, THUMPD1, MAPKAPK2, THTPA, PHGR1, GPR45, RAB3C, CBLN1, SPACA4, TAF3, LIPT1, NDUFAF3, MT1HL1, TRAM2, IER5, IFT122, MEGF9, OR8S1, PIGK, NOA1,
TRMT61B, SLC35F5, SOX12, PPP2R1B, MTG1, ZNF827, TAF5L, KRT76, TSLIG3B, PRKCZ, RAB27A, NACC1, CFHR1, DDHD1, LINGO2, ATP6V0D2, NSMF, CBS, ALDH1L1, RNF38, PLAC9, NFU1, GSX1, MTX2, PAWR,
TMCO6, CHPF, KPNA2, NUDT17, SMIM7, PHC2, PSME3, TXNL1, CDK5RAP2, ETHE1, UBA7, GANAB, CCDC137, CDS2, TUSC1, PSME4, CXXC1, CCNYL1, HSF4, THAP3, MAPKAPK5, KRTAP4-3, CDKAL1, SPATA24, JMJD6,
ZNF579, MTRF1L, RHBDD2, KRT12, C1QTNF4, LRRC75A, FAM222A, RNF175, PYCARD, PDCL, CHRNA4, NDUFB11, PET117, UNC13D, ACTR5, CCDC157, GMEB2, RBKS, ITGB2, KRTAP9-6, PF4, IL17RD, QRICH1, ZDHHC12, AGO2,
UGGT2, OGFR, DNAJC25, DIS3L, GRN, SIGLEC10
